5'-deoxyribose-5-phosphate lyase activity
Homo sapiens, Gene Ontology annotations

Catalysis of the reaction: a 5'-end 2'-deoxyribose-2'-deoxyribonucleotide-DNA = (2E,4S)-4-hydroxypenten-2-al-5-phosphate + a 5'-end 5'-phospho-2'-deoxyribonucleoside-DNA + H+.

Identifier: GO:0051575
Synonyms: 5'-deoxyribose phosphate activity
Parent terms: is a carbon-oxygen lyase activity; is a catalytic activity, acting on DNA
Aspect: molecular function
Evidence codes: EXP inferred from experiment; IDA direct assay; IEA electronic annotation; IMP mutant phenotype

Genes annotated directly (8):
- HMGA1 (high mobility group AT-hook 1): enables, IDA PMID:19465398
- HMGA2 (high mobility group AT-hook 2): enables, IDA PMID:19465398
- POLB (DNA polymerase beta): enables, EXP PMID:9572863; IDA PMID:9614142; IEA
- POLG (DNA polymerase gamma, catalytic subunit): enables, IDA PMID:9770471; IEA
- POLL (DNA polymerase lambda): enables, IDA PMID:19806195
- POLQ (DNA polymerase theta): enables, IDA PMID:19188258
- XRCC5 (X-ray repair cross complementing 5): contributes to, IMP PMID:20383123
- XRCC6 (X-ray repair cross complementing 6): enables, IMP PMID:20383123

Complexes and other annotated entities (1):
- Ku70:Ku80 complex: enables, IDA PMID:20383123
